# Breast cancer

Organism: Homo sapiens
Source: Harmonizome dataset GWAS Catalog SNP-Phenotype Associations
Set type: phenotype
Association: gene-phenotype associations by manual GWAS curation
Measurement: genetic association by data aggregation from genome-wide association and other genetic association studies

A thoracic cancer that originates in the mammary gland. (Human Disease Ontology, DOID_1612)

Genes (53):
FGFR2 CASC16 ZNF365 SLC4A7 EMBP1 ZMIZ1 CCDC170 RAD51B MRTFA CDYL2 ADAM29 DIRC3 ELL EBF1 MLLT10 FTO ERBB4 STXBP4 PAX9 BABAM1 ITPR1 MDM4 TERT ARHGEF5 PEX14
KCNN4 CCDC88C EMID1 LGR6 RALY TGFBR2 PDE4D CHST9 RNF146 TCF7L2 TET2 ANKLE1 BRCA2 COL1A1 SIAH2 LOC101927835 ADAMTS7P3 TNNT3 ESR1 ROPN1L ABCC4 ATE1 LOC101927285 FBN1 GRIK1
LINC-PINT ZNF577 HCN1

Link: https://www.ebi.ac.uk/gwas/search?query=Breast cancer
